# CHEMBL365307

Organism: Homo sapiens
Source: Probes & Drugs

Targets (4):
- GART (phosphoribosylglycinamide formyltransferase, phosphoribosylglycinamide synthetase, phosphoribosylaminoimidazole synthetase): biochemical pActivity 6.82; cellular pActivity 8.25
- FOLR2 (folate receptor beta): cellular pActivity 8.1
- FOLR1 (folate receptor alpha): cellular pActivity 8.2
- SLC46A1 (solute carrier family 46 member 1): cellular pActivity 6.67
